radial glial cell differentiation
Mus musculus, Gene Ontology annotations

The process in which neuroepithelial cells of the neural tube give rise to radial glial cells, specialized bipotential progenitors cells of the brain. Differentiation includes the processes involved in commitment of a cell to a specific fate.

Identifier: GO:0060019
Parent terms: is a glial cell differentiation
Child terms with annotated genes: forebrain radial glial cell differentiation (9)
Aspect: biological process
Evidence codes: IGI genetic interaction; IMP mutant phenotype

Genes annotated directly (7):
- Afdn (afadin, adherens junction formation factor): acts upstream of or within, IGI with Emx1 PMID:25100583
- Ccdc85c (coiled-coil domain containing 85C): acts upstream of or within, IMP PMID:37352102
- Cdh2 (cadherin 2): acts upstream of or within, IGI with Emx1 PMID:25100583
- Emx1 (empty spiracles homeobox 1): acts upstream of or within, IGI with Afdn PMID:25100583; IGI with Cdh2 PMID:25100583
- Fgf10 (fibroblast growth factor 10): involved in, IMP PMID:19607792
- Gpr157 (G protein-coupled receptor 157): involved in, IMP PMID:27142930
- Stat3 (signal transducer and activator of transcription 3): involved in, IMP PMID:15156153

Further genes annotated to more specific terms (9):
Gli3, Hes1, Hes5, Lef1, Lrp6, Mettl14, Mettl3, Nfix, Rhoa
